# P5.pa

Organism: Caenorhabditis elegans
Source: Alliance of Genome Resources curated wild-type expression

post-embryonic cell of pedigree P5.pa

Genes expressed here (31):
- sel-2 (Putative neurobeachin homolog): (Nematoda Life Stage, in situ reporter) PMID:17215302
- lst-5 (C2H2-type domain-containing protein): (Nematoda Life Stage, in situ reporter) PMID:28041904
- ceh-20 (Homeobox protein ceh-20): (Nematoda Life Stage, in situ reporter) PMID:17084835
- vav-1 (Protein vav;Protein vav-1): (Nematoda Life Stage, in situ reporter) PMID:16239437
- cki-2 (Cyclin-dependent kinase inhibitor domain-containing protein): (Nematoda Life Stage, in situ reporter) PMID:19597327
- dep-1 (Receptor-type tyrosine-protein phosphatase dep-1): (Nematoda Life Stage, in situ reporter) PMID:15901674
- nlp-26 (Neuropeptide-Like Protein): (L3 larva Ce, in situ reporter) PMID:32439759; (L2 larva Ce, in situ reporter) PMID:32439759
- egl-18 (Putative transcription factor egl-18): (Nematoda Life Stage, in situ reporter) PMID:14975731; (Nematoda Life Stage, in situ reporter) PMID:12399309
- plx-1 (Sema domain-containing protein): (Nematoda Life Stage, in situ reporter) PMID:11959816; (Nematoda Life Stage, in situ reporter) PMID:15936335
- eor-2 (EOR-2): (Nematoda Life Stage, in situ reporter) PMID:12130541
- mir-61 (ncRNA): (Nematoda Life Stage, in situ reporter) PMID:16239437; (Nematoda Life Stage, in situ reporter) PMID:19235721
- dab-1 (PID domain-containing protein): (Nematoda Life Stage, in situ reporter) PMID:14630941
- eor-1 (C2H2-type domain-containing protein;Zinc finger protein): (Nematoda Life Stage, in situ reporter) PMID:12130541
- dre-1 (F-box domain-containing protein;F-box protein dre-1): (Nematoda Life Stage, in situ reporter) PMID:17336909
- cwn-2 (Protein Wnt-2): (Nematoda Life Stage, in situ reporter) PMID:16930586
- ect-2 (Protein ECT2): (Nematoda Life Stage, in situ reporter) PMID:16170304
- lin-36 (Protein lin-36): (Nematoda Life Stage, in situ reporter) PMID:10393123
- ddb-1 (DNA damage-binding protein 1): (Nematoda Life Stage, in situ reporter) PMID:17145765
- mom-2 (Protein mom-2): (Nematoda Life Stage, in situ reporter) PMID:16930586
- egl-17 (uncharacterized protein): (Nematoda Life Stage, in situ reporter) PMID:9463355
- alx-1 (Apoptosis-linked gene 2-interacting protein X 1): (Nematoda Life Stage, in situ reporter) PMID:16236769
- cdf-1 (Cation diffusion facilitator family protein 1;Zinc transporter 1): (Nematoda Life Stage, in situ reporter) PMID:12015965
- sur-2 (Mediator of RNA polymerase II transcription subunit 23): (Nematoda Life Stage, in situ reporter) PMID:7557379
- let-765 (Protein strawberry notch homolog): (Nematoda Life Stage, in situ reporter) PMID:20230814
- vang-1 (Vang-like protein): (Nematoda Life Stage, in situ reporter) PMID:18724937
- mir-84 (ncRNA): (Nematoda Life Stage, in situ reporter) PMID:15766527
- lin-12 (lin-12/Notch intracellular domain): (Nematoda Life Stage, in situ reporter) PMID:8647389; (Nematoda Life Stage, in situ reporter) PMID:9671583
- eps-8 (SAM domain-containing protein;SH3 domain-containing protein): (Nematoda Life Stage, in situ reporter) PMID:16688213; (Nematoda Life Stage, immunohistochemistry) PMID:16688213
- smp-1 (Sema domain-containing protein;Semaphorin-1A): (Nematoda Life Stage, in situ reporter) PMID:15936335
- daf-12 (Nuclear hormone receptor HR3;Nuclear hormone receptor family member daf-12): (Nematoda Life Stage, in situ reporter) PMID:10859169
- lin-25 (Protein lin-25): (Nematoda Life Stage, immunohistochemistry) PMID:9806929

Identifier: WBbt:0007252
Parent terms: is a post-embryonic cell
